Organism: Homo sapiens
Source: miEAA, miRTarBase mature

microRNAs (9):
hsa-miR-16-1-3p, hsa-miR-6867-3p, hsa-miR-877-3p, hsa-miR-6881-3p, hsa-miR-30a-5p, hsa-miR-4713-5p, hsa-miR-942-5p, hsa-miR-222-5p, hsa-miR-629-3p

microRNA set: GNG2
